Organism: Macaca mulatta
Source: Gene Ontology annotations
Aspect: biological process
Evidence codes: IEA electronic annotation

Genes annotated directly: involved in, IEA (4):
CDX1, CDX2, DLL1, LFNG

GO term: regulation of somitogenesis
Any process that modulates the frequency, rate or extent of somitogenesis.
Identifier: GO:0014807
Parent terms: is a regulation of anatomical structure morphogenesis; is a regulation of multicellular organismal process
Regulates: regulates somitogenesis
